# GDP binding

Organism: Escherichia coli K-12
Source: Gene Ontology annotations
Aspect: molecular function
Evidence codes: IDA direct assay; IEA electronic annotation; IPI physical interaction; ISS sequence or structural similarity

Binding to GDP, guanosine 5'-diphosphate.

Genes annotated directly (7):
- obgE (GTPase ObgE): enables, IDA PMID:11555285; IEA
- pfkA (6-phosphofructokinase 1): enables, IDA PMID:70226
- selB (selenocysteyl-tRNA-specific translation elongation factor): enables, IDA PMID:2531290
- mnmE (5-carboxymethylaminomethyluridine-tRNA synthase GTPase subunit): enables, IDA PMID:15616586
- prfC (peptide chain release factor RF3): enables, IDA PMID:11595190
- rsgA (ribosome small subunit-dependent GTPase A): enables, IDA PMID:12220175
- ycjX (DUF463 domain-containing protein YcjX): enables, ISS

Complexes and other annotated entities (1):
- Elongation Factor TU-TS, tufB variant: enables, IPI PMID:11772013

Identifier: GO:0019003
Parent terms: is a guanyl ribonucleotide binding; is a anion binding
